Organism: Homo sapiens
Source: Enrichr library Rare Diseases AutoRIF ARCHS4 Predictions
Set type: genes associated with a disease
Resource: https://amp.pharm.mssm.edu/geneshot/

Genes (200):
ADH1B, AFF4, AHNAK, AHR, AKAP13, ALOX12B, ALOXE3, ARAP1, ARHGAP31, ARHGEF10L, ARHGEF11, ARHGEF2, ASPRV1, ATP11B, ATRN, BLTP1, BMPR2, BPIFC, C1R, C1S, CALCOCO1, CALML5, CAPNS2, CASP14, CDC42BPB,
CDSN, CERS3, CHD3, CIC, CLDN1, CNOT12, CPEB2, CREBBP, CRYBG1, CTDSP2, CTIF, CTNND1, CYTH1, DDX17, DENND5A, DIP2B, DMKN, DSC1, DSC3, DSG1, DSP, EPAS1, ESYT2, FAM168A, FLG2,
FOSL2, FOXN3, FURIN, GAA, GAK, GJB2, GJB6, GLUD1, GNS, GPR107, H6PD, HAL, HIPK3, HIVEP2, HR, HTT, IFFO2, IGF2R, IL10RA, IL13RA1, IL36RN, IL37, IQSEC1, ISY1-RAB43, ITM2B,
KCNK7, KCTD12, KDM2A, KDM5C, KDM7A, KHNYN, KIF13A, KLF13, KLF9, KLK7, KPLCE, KPRP, KRT1, KRT16, KRT2, KRT6C, KRTDAP, LAMB2, LAMP1, LCE1A, LCE1B, LCE1C, LCE1E, LCE1F, LCE2A,
LCE2B, LCE2C, LCE2D, LCE6A, LENG8, LGALS7B, LORICRIN, LRP10, LY6G6C, LYPD3, MACF1, MARF1, MCL1, MED13L, MGAT1, MINK1, MLLT6, MPRIP, MYCBP2, MYO9B, N4BP1, NCCRP1, NDST1, NLRP1, NOTCH2,
NUCB1, NUMA1, OGFRL1, PCNX1, PDGFRB, PERP, PFKFB3, PGLYRP3, PICALM, PIK3R1, PKP1, PLA2G4F, PLEKHM2, POF1B, PPARD, PPL, PPP1R9B, PRRC2B, RAB5B, RALGAPB, RALGDS, RAPGEF1, RORA, RP11-958N24.1, RXRA,
S100A7, SASH1, SBF1, SBSN, SERPINA12, SERPINB12, SH3PXD2A, SIK3, SIRPA, SKI, SLC10A6, SMURF1, SNX33, SPINK5, SPTAN1, SPTBN1, SRRM2, STAT3, STAT6, STRN, SUN2, SUPT6H, TBC1D2B, TBC1D9B, TEP1,
TGFBR2, TGOLN2, TIMP2, TLN1, TMBIM1, TMEM127, TMEM86A, TP63, TRAPPC10, TRIM29, TRIP12, UBR4, UTRN, VPS13D, WDFY3, WDR26, WDR81, WDTC1, WFDC5, WNK1, ZBTB4, ZMIZ1, ZNF592, ZNF750, ZSWIM8

Gene list: Burnett Schwartz Berberian syndrome
